Organism: Homo sapiens
Source: Harmonizome dataset GO Biological Process Annotations 2015
Set type: biological process

Genes (19):
AGT AGTR2 APOE CD36 DDAH1 DDAH2 FPR1 GUCY1A1 GUCY1B1 KCNC2 MAFA MT1X NEUROD1 NOS1 NOS2 NOS3 NPY2R PDX1 RASD1

Gene set: nitric oxide mediated signal transduction
Any intracellular signal transduction in which the signal is passed on within the cell via nitric oxide (NO). Includes synthesis of nitric oxide, receptors/sensors for nitric oxide (such as soluble guanylyl cyclase/sGC) and downstream effectors that further transmit the signal within the cell. Nitric oxide transmits its downstream effects through either cyclic GMP (cGMP)-dependent or independent mechanisms. (Gene Ontology, GO_0007263)
Link: http://amigo.geneontology.org/amigo/term/GO:0007263
